F12-associated cold autoinflammatory syndrome
Homo sapiens, GenCC gene-disease validity submissions

Identifier: MONDO:0850053

Genes (1):
- F12 (coagulation factor XII): supportive (autosomal dominant, Orphanet) PMID:31924766
